ATF7 (activating transcription factor 7)
Homo sapiens, ChEA3 tissue library, endocrine glands

Content: genes co-expressed with the factor in samples of this tissue

Co-expressed genes (300):
UCHL3, ALX3, IDI2, CFAP99, TDH, ZNF518A, ZNF512, RP11-73B2.6, RP11-204M4.2, CYP4F25P, AC010547.9, BMS1P4, BMS1P3, SCAMP1, PCBP2, RPSAP41, AC009120.3, RP11-382B18.5, RP11-369J21.13, XXBAC-BPG32J3.20, OR2C3, RP11-303G3.6, DEFB109D, RP1-172N19.1, BP-2171C21.2,
MIPEPP3, RP11-266K4.1, RP5-937E21.8, RPS21P4, RP11-23J9.6, RP11-495P10.10, CTD-2547E10.6, DDN, ENPP7P4, ZNF705A, C16orf82, TRGV2, RNY4P13, FAM236A, ADAM7, RP11-403I13.4, RP11-794P6.2, TSSK1B, AC090958.5, TP53TG3, CXorf51B, SLC25A24P1, AC096579.13, GUCY2C, PPP1R2,
PGBD4P3, RNASE2, XX-FW81066F1.2, PPP1R2B, ANKRD62P1, GFOD3P, GS1-259H13.13, RP11-903H12.5, MRPL35P3, ADAD2, RPL23AP1, RP11-322N21.2, RNF2P1, GREP1, DEFB109B, DEFB109A, RP3-465N24.5, RP11-403F21.4, PPP1R2P1, CAPN3, CATSPERZ, ZNF705EP, CLDN34, MT1X, KIAA0040,
RP11-551L14.8, RP11-141C7.2, TRBV27, HSFY2, RP11-248C1.3, MICE, CDR1, NBPF5P, RP11-402G3.3, REP15, KIZ, TEX21P, CALML3, C1QTNF9B, RP11-141C7.5, CCDC179, IFNG, AC007875.2, MMP12, PARP4P3, RNASE11, AC213203.1, RP11-84A14.6, ULK4P1, UGT2B17,
OR10R3P, RP5-905H7.10, AC131097.4, RP11-322E11.6, BMS1P21, RP11-262H14.11, GLUD1P2, HCG27, PFN1P6, ALG1L2, AC092835.2, RP11-23J9.7, ENPP7P3, SAA2-SAA4, ENPP7P1, RP11-402G3.5, RP11-249L12.1, RP11-343C2.7, RP11-392E22.5, CTD-2313N18.7, IFITM4P, PRB3, TUBA3C, MAL2, BMS1P7,
SYNM, ST7, COCH, BP-2189O9.2, AC098826.5, NBPF4, RP11-27I1.4, TRGV3, ANTXRL, ACOT6, KLRA1P, H3-4, TUBA3D, LA16C-306E5.2, RP11-206L10.8, PTCHD3P1, KCNJ10, ATE1OSP, RP11-508N22.9, OR6E1P, ANKRD18DP, RP11-96L14.8, PRSS51, ABHD16A, RP11-104H15.12,
CDIPTOSP, CH17-472G23.1, TRPC5OS, MBL1P, POLDIP2, CD99P1, CTD-2285G11.1, ADGRG3, DEFB131A, ZCCHC18, TTC36, PFN1P3, ANTXRLP1, RP11-611O2.3, TEX12, LDC1P, SPINK7, ZBTB32, SSPN, UBXN8, GOLGA8M, RP11-119D9.4, C5orf67, RP11-250H24.2, RP11-702H23.2,
MT1DP, AC005779.2, NKAPP1, SORD2P, NUPR2, MCHR2, CCPG1, XXBAC-BPG181B23.6, RP11-295P9.13, OR10R2, MED28P7, C16orf46, NUDT3, RP11-451G4.2, PLGLB2, RP11-146B14.1, TRGV4, PFN1P4, OFD1P6Y, RP11-43F13.1, CTD-2666L21.1, FXYD6-FXYD2, KRT89P, SMURF2P1, RNASE4,
RP11-213G2.1, RP11-55J15.2, RP11-403P17.5, MRPS31P4, GLUD1P3, PPP1R2P2, SLC30A5, CALHM6, RP11-236F9.2, CLEC12B, RP3-461F17.3, LILRA3, ZNF337, SEC22B, ACSM5P1, RP11-419C5.2, ADAM5, RP11-123K3.4, RP11-1223D19.2, RP11-504P24.3, VPS11, AC027682.1, MGAM2, CMTM2, RP11-645C24.4,
HAPSTR1, RP11-340E6.1, RP13-33H18.1, RP11-50E11.2, AC007272.3, IL21, TMED11P, VXN, RP11-1223D19.1, PDXDC2P, PARG, LY6L, RP11-368M16.7, STAC3, LMAN1L, IGHE, AL450992.6, RP11-815J4.6, CASP8AP2, H3P4, PRM2, RP1-37E16.12, CR848007.2, KCNN3, TTC4P1,
PGA4, MRLN, SUGT1P3, DCAF8L2, RP11-77K12.5, CST13P, ANOS2P, TMEM202, DPYS, CFAP47, RP11-157L3.6, PDZK1P1, RP13-210D15.4, GRIP2, TSSK2, LBX1, RP11-131M6.1, ERLEC1P1, PARGP1, MEI4, IGKJ2, FRG2KP, RP11-407P15.1, CTD-2134P3.2, RP11-506K19.1,
RP11-885B4.2, GHRL, FAM90A2P, RP11-553K23.2, RBMY1A1, STRIP1, RBBP4P2, SPEM1, BBOF1, AC018804.6, RPSAP65, AGAP10P, RP11-106M3.2, BMS1, HMGB1P35, RP4-777O23.3, RPS4XP16, AC023908.1, ATXN3L, RP4-614O4.11, RP11-15B24.3, DNAJB8, AC073464.7, GLUD1P6, ZP3RP
